microRNA set: APPBP2
Species: Homo sapiens
Database: miEAA, miRTarBase mature

microRNAs (17):
- hsa-miR-128-3p
- hsa-miR-144-3p
- hsa-miR-148a-3p
- hsa-miR-2052
- hsa-miR-216a-3p
- hsa-miR-27a-3p
- hsa-miR-27b-3p
- hsa-miR-3681-3p
- hsa-miR-3938
- hsa-miR-4292
- hsa-miR-4308
- hsa-miR-4452
- hsa-miR-4497
- hsa-miR-513a-5p
- hsa-miR-6128
- hsa-miR-670-5p
- hsa-miR-6791-5p
